alveolar macrophage CCL3+, lung
Homo sapiens, Human Reference Atlas ASCT+B tables

Located in: immune system of respiratory tract
Organ: lung

Gene markers (11):
CD53, MARCO, CORO1A, MRC1, FABP4, SIGLEC1, PTPRC, PPARG, CYP27A1, CD163, CCL3

Protein markers (2):
CD68, PTPRC
